Disease: Intimal Hyperplasia
Species: Homo sapiens
Database: Rat Genome Database disease ontology annotations
Description: The process by which the cell population increases within the innermost layer of the arterial wall, occurring pathologically in pulmonary hypertension, atherosclerosis, after angioplasty, in transplanted organs, and in vein grafts.
Identifier: DOID:9005396
Synonyms: neointimal hyperplasia
Parent terms: is a Hyperplasia
Child terms with annotated genes: Neointima (57)
Evidence codes: IDA direct assay; IMP mutant phenotype; ISO sequence orthology

Genes annotated directly (18):
- CCR2 (C-C motif chemokine receptor 2): ISO PMID:20836883
- CDK2 (cyclin dependent kinase 2): treatment, ISO PMID:8104336
- CX3CR1 (C-X3-C motif chemokine receptor 1): ISO PMID:20836883
- DUSP1 (dual specificity phosphatase 1): treatment, ISO PMID:21964194
- EGR1 (early growth response 1): treatment, ISO PMID:23774133
- FOXO3 (forkhead box O3): IMP PMID:15662024
- ICAM1 (intercellular adhesion molecule 1): treatment, ISO PMID:9118520
- KLF5 (KLF transcription factor 5): ISO PMID:11120052
- MAPK1 (mitogen-activated protein kinase 1): ameliorates, ISO PMID:23498803 | treatment, ISO PMID:21964194
- MDM2 (MDM2 proto-oncogene): treatment, ISO PMID:21498419
- MMP7 (matrix metallopeptidase 7): ISO PMID:20098355
- NOS3 (nitric oxide synthase 3): treatment, IDA PMID:9576106
- NPR2 (natriuretic peptide receptor 2): ameliorates, ISO PMID:26410366
- NRP1 (neuropilin 1): ameliorates, ISO PMID:26410366
- PCNA (proliferating cell nuclear antigen): treatment, ISO PMID:8104336
- PDGFD (platelet derived growth factor D): ISO PMID:15752751
- PDGFRB (platelet derived growth factor receptor beta): treatment, ISO PMID:10982551
- PTEN (phosphatase and tensin homolog): ameliorates, IMP PMID:15569824

Further genes annotated to more specific terms (55):
- MIR125A (microRNA 125a)
- PARP1 (poly(ADP-ribose) polymerase 1)
- ANXA2 (annexin A2)
- STAT4 (signal transducer and activator of transcription 4)
- PTPRC (protein tyrosine phosphatase receptor type C)
- MAP3K5 (mitogen-activated protein kinase kinase kinase 5)
- ECE1 (endothelin converting enzyme 1)
- TIMM44 (translocase of inner mitochondrial membrane 44)
- CYBB (cytochrome b-245 beta chain)
- POLDIP2 (DNA polymerase delta interacting protein 2)
- F3 (coagulation factor III, tissue factor)
- AGER (advanced glycosylation end-product specific receptor)
- FGF2 (fibroblast growth factor 2)
- ATP2A2 (ATPase sarcoplasmic/endoplasmic reticulum Ca2+ transporting 2)
- PDGFB (platelet derived growth factor subunit B)
- IGF1 (insulin like growth factor 1)
- BECN1 (beclin 1)
- IQGAP1 (IQ motif containing GTPase activating protein 1)
- MMP2 (matrix metallopeptidase 2)
- CARMN (cardiac mesoderm enhancer-associated non-coding RNA)
- EPC1 (enhancer of polycomb 1)
- TFPI (tissue factor pathway inhibitor)
- GATA2 (GATA binding protein 2)
- AGT (angiotensinogen)
- SELP (selectin P)
- SSH1 (slingshot protein phosphatase 1)
- MMP9 (matrix metallopeptidase 9)
- PDGFRA (platelet derived growth factor receptor alpha)
- PAK1 (p21 (RAC1) activated kinase 1)
- CLU (clusterin)
- SPON2 (spondin 2)
- STIM1 (stromal interaction molecule 1)
- FGFR1 (fibroblast growth factor receptor 1)
- ERBB4 (erb-b2 receptor tyrosine kinase 4)
- AKT1 (AKT serine/threonine kinase 1)
- AXL (AXL receptor tyrosine kinase)
- FOXO4 (forkhead box O4)
- PTK2B (protein tyrosine kinase 2 beta)
- MYB (MYB proto-oncogene, transcription factor)
- SERPINE1 (serpin family E member 1)
- GAS6 (growth arrest specific 6)
- ATP7A (ATPase copper transporting alpha)
- YY1 (YY1 transcription factor)
- LGALS3 (galectin 3)
- PIN1 (peptidylprolyl cis/trans isomerase, NIMA-interacting 1)
- HMOX1 (heme oxygenase 1)
- ENTPD1 (ectonucleoside triphosphate diphosphohydrolase 1)
- FLT1 (fms related receptor tyrosine kinase 1)
- SENP1 (SUMO specific peptidase 1)
- DRD4 (dopamine receptor D4)
- NRG1 (neuregulin 1)
- IRF8 (interferon regulatory factor 8)
- S1PR1 (sphingosine-1-phosphate receptor 1)
- PKN1 (protein kinase N1)
- NQO2 (N-ribosyldihydronicotinamide:quinone dehydrogenase 2)
